sentinel
Homo sapiens, Harmonizome dataset GeneRIF Biological Term Annotations

Set type: biological term
Association: gene-biological term associations from literature-supported statements describing functions of genes
Measurement: association by literature curation

Genes (36):
- S100B (S100 calcium binding protein B)
- TAS2R38 (taste 2 receptor member 38)
- MIR9-1 (microRNA 9-1)
- FOXP3 (forkhead box P3)
- IL10 (interleukin 10)
- MIA (MIA SH3 domain containing)
- IDO1 (indoleamine 2,3-dioxygenase 1)
- MAGEC2 (MAGE family member C2)
- GZMB (granzyme B)
- SCGB2A2 (secretoglobin family 2A member 2)
- MAGEC1 (MAGE family member C1)
- APOBEC3G (apolipoprotein B mRNA editing enzyme catalytic subunit 3G)
- CD14 (CD14 molecule)
- SOX10 (SRY-box transcription factor 10)
- PTGS2 (prostaglandin-endoperoxide synthase 2)
- THBS1 (thrombospondin 1)
- U2AF2 (U2 small nuclear RNA auxiliary factor 2)
- MMP1 (matrix metallopeptidase 1)
- FLT4 (fms related receptor tyrosine kinase 4)
- PTEN (phosphatase and tensin homolog)
- BID (BH3 interacting domain death agonist)
- TGFB1 (transforming growth factor beta 1)
- DLX4 (distal-less homeobox 4)
- TNFRSF4 (TNF receptor superfamily member 4)
- CSPG4 (chondroitin sulfate proteoglycan 4)
- HNRNPC (heterogeneous nuclear ribonucleoprotein C)
- PDGFB (platelet derived growth factor subunit B)
- BRAF (B-Raf proto-oncogene, serine/threonine kinase)
- CTNNB1 (catenin beta 1)
- TNC (tenascin C)
- SCGB2A1 (secretoglobin family 2A member 1)
- ERBB2 (erb-b2 receptor tyrosine kinase 2)
- VEGFC (vascular endothelial growth factor C)
- VEGFA (vascular endothelial growth factor A)
- LDHB (lactate dehydrogenase B)
- IGF1 (insulin like growth factor 1)
